ROX3 (Rox3p)
Saccharomyces cerevisiae, TFLink, small- and large-scale evidence

Targets (727):
SES1, RTA1, RPS18A, RCF2, NDL1, PIR3, TEF1, YAP1, RPL41B, RPL6A, IRC13, SIM1, RAD17, SLX8, ISU1, CFT1, COG8, TY1A-DR3, VPS8, MOT3, GLN1, LSM5, IES6, PPH21, ASN1,
TY3A-G, AIM25, CMC4, SVP26, FRE6, FUN19, VPS71, BCH2, MNT3, PNS1, PRB1, TIM10, MDV1, GID8, FKS3, TY1A-PR3, DIA3, TY1B-NL1, RPL27A, OLE1, MTC7, RPL12A, NCE103, RPS23A, RPL2A,
HIS2, AGP1, SEM1, TYW3, AIM34, TEN1, YML6, UBA2, SSP120, RPS0A, SSA1, SKS1, SLM4, STP22, RPL23A, PIL1, RPS17A, MCM3, ARO8, TEC1, RPS23B, MRS3, RPS26A, ALD6, RPL6B,
DCV1, SUA5, HYM1, APS2, RRP40, GPP1, RRG1, RPS14A, TY1A-ML2, PIM1, TY2B-DR1, TY2A-F, MLH2, HXT5, ENO1, VPS13, RPS2, AQY1, DPB11, MRM2, MNN4, RPL12B, ZWF1, RIB3, AIM36,
TY1B-LR3, ADH1, BUD20, CAR2, RPL25, RSN1, GIP3, MOD5, PCL2, MIM1, PEX1, SUN4, HIT1, COA2, CDC42, SEC10, RPL27B, PTR3, CSI2, RPL11B, RAD7, RPS19B, RPL33B, RNH203, FUI1,
TMA10, FRE4, AST1, RPS15, TRP3, SCW11, MRPL3, STP4, TY1A-A, RPL34B, TY1A-NL1, PSH1, GLY1, YRF1-5, SFK1, ERG6, TPO1, ECM30, NOT5, SOP4, UBA1, HHY1, PMP2, SED1, SLS1,
HXT1, AQR1, TY2A-DR1, KRE6, RPL42B, AHA1, GUP2, SCP1, SPL2, CTR2, RPS9B, FMP48, CIT1, CUP9, TGL2, MSN2, ADR1, DIF1, PFK2, MRPS35, ACA1, TAL1, LEU2, ECM33, PRP6,
HSP42, PRE2, RPS30A, GPD2, PIR1, RPL36B, RPL35B, RPS29B, MRP13, HSH49, YGK3, PGM1, RPL13B, FMP25, GDS1, PFS1, MRP4, GPH1, CDC6, SCW4, CLN3, OST5, NUP2, ARG80, ZEO1,
RPA14, RPA34, NET1, CIR1, RPS16A, RPL2B, MDH2, PUB1, CDC19, GCN4, RPC17, UTR5, TOS1, GND2, BUD7, DIP5, PRY3, BUR6, NDE1, SUT2, MAE1, PDR16, CPR1, PIB1, GLD1,
ATG19, BDF1, TY4A-J, PCL1, ASK1, PTP3, RGS2, ISA1, YAP6, BUD22, ATG27, APS3, MSN4, CIS3, AMD2, RPL7A, HAP4, TDA3, GAC1, GIS4, ANP1, UGA3, GDI1, TIM13, YGK1,
RPL21A, RSB1, SPT7, RPL37B, UGA4, STE23, RPP2A, OCA5, PDS5, ECM12, HYP2, TFA2, KNH1, TDA1, CYR1, RPS3, RPL32, ACC1, RPS19A, POP5, CLN2, PRM8, KCC4, CBT1, PHM8,
RPL23B, HOG1, RPL22B, SOK2, PHO4, PMT7, MCD4, TY1B-PR1, DOT6, SDS23, SIP4, TCB1, TY2A-DR3, RPL18B, GTT3, RPL17B, DUR1, EXO5, TYE7, CSH1, CWP2, PDR15, FSF1, TPO4, THI4,
AHP1, ASI1, RPL26B, DCD1, RPS6B, CRH1, FYV12, INP2, RPS25A, TIR1, TY1A-PR1, HSP78, RPL11A, ARG1, PUF2, TY1A-DR2, PAN1, NSR1, SPO20, WSC4, HSL1, RPS10A, TY2B-OR1, MIT1, MUS81,
KEX1, PRE7, COS111, RPL40A, HSP12, EFT1, ERG5, SCW10, TY2A-OR1, MMS21, RPS27A, HSP26, RPL41A, SPO74, RAP1, RHO5, ARO3, TSR4, CCA1, TPO2, RGT1, RFT1, TY2B-DR3, IPT1, MNL2,
TIM23, RPN4, FKS1, RPS20, MBF1, RNR4, CLB6, KAE1, CIN1, RPA135, ADY4, ENV9, GRX3, SSM4, SFP1, MET17, PMP1, THI20, TDH3, HMS2, RRT15, RML2, RPS22A, KES1, ERG1,
ROX3, URA10, RIB4, ARO10, RPL15B, MDY2, RPL5, RPS4A, LCL1, UTP22, SIS2, RPL21B, TY1B-GR3, NOC4, ICS2, POC4, PMP3, MSH4, RRT6, EGH1, POL32, BBP1, AMN1, ATP25, TY1B-ML1,
TOS6, YKU70, RPS7A, BMT5, GNP1, MNL1, UBC8, UFO1, PHO23, RPS26B, PEX27, RKR1, NMA1, DDR2, MIL1, RHO3, TY1A-MR1, YRF1-6, COG2, ATP1, AAR2, RPL35A, RPL18A, RPL30, RIM8,
PRK1, LAG2, CSR2, PRY1, TEM1, RPS7B, MDM38, VPS53, VMA5, HOR7, CPA1, RPL9B, PLM2, RPS10B, TY2B-F, BUD31, APL4, IDH1, HCM1, QDR2, RPS4B, VMA9, RPS12, SFG1, SLO1,
TY1B-PR3, PDR5, UBP9, RPL17A, NPR3, CAP1, CCW12, AAC3, RPS0B, COQ6, ATG31, VPH2, TY1A-DR5, USV1, FAS1, VEL1, ATO3, CLU1, RPL40B, FTR1, SNQ2, PMA1, TFA1, RPL16A, CTO1,
FAR3, RPS17B, APD1, TY1A-DR4, GPD1, TY1A-PL, TY3B-G, YOX1, FYV6, RPS11B, TY1B-DR5, LAC1, YKU80, CHS7, ERG11, SPO24, BTN2, ADP1, FBP1, RPS16B, DPH6, PGK1, PTR2, PRO1, STE6,
SIT4, BOP3, BAP2, TY1A-LR4, EST3, TIM21, RTS3, URA1, SNA2, ERG25, GAT2, ELO1, RAD16, RPS25B, RPT2, URA4, TRM12, VHR1, RPL24A, FRE8, TY1B-OR, TY1B-DR3, ENA1, GMC1, RPL1B,
SGT2, HAS1, SEC59, CDC26, RPP1B, RPL8B, GAT1, YHP1, MSB2, ERV15, CBK1, UTH1, SRL1, HKR1, ICY1, ADE16, AAC1, EFB1, CTK2, ROX1, ARA2, SGO1, HHT1, RMI1, TY1A-LR3,
FDO1, ERP2, RPL39, SEC7, NRG1, PSA1, RPL16B, HXT3, KNS1, FCF1, NAT3, YTM1, VOA1, CCW14, ERV14, RPS30B, MIC19, VMA6, PMD1, PUT1, GCN20, CIT2, TY1A-ML1, YRF1-1, SLU7,
FRS2, TY1B-PL, SMT3, TBS1, HAP1, SPT8, SAM3, ASN2, TRM13, LCB3, YOP1, RPS1A, FES1, RPH1, ARB1, RPS1B, SAT4, LDB18, MSS1, PGI1, PRE1, AFT1, PDC1, CLB1, ZPR1,
CYC8, PTK2, MUP1, RKI1, SPO73, RPL1A, DUS3, TY1B-ML2, TIP20, RPI1, PUT4, RSM26, NTC20, RPL38, NAT2, RPS27B, OYE2, ISC10, TSR1, IRC15, NCE102, KRE33, CIN5, YAP3, QCR6,
DFR1, GIS1, CCT6, HHF1, RGI2, SNX4, RSM10, PPN1, NUP192, CLN1, TIF4631, SER1, MSP1, RPS24A, RSC1, REC8, RPL26A, DUF1, TKL2, RPL13A, MLP2, SWI1, RPL28, MIP6, EDS1,
GPC1, RPS14B, GEA2, KTI11, TCM62, TIP1, GTS1, RPL24B, HMS1, VMA3, MAM3, APE1, RPL31B, SUR1, ARO9, UBI4, RPS6A, SNF11, TY4B-H, TY1B-DR4, PEX25, RPL19A, SKN1, CDC14, SPO19,
UTP18, RPS21B, RPL43A, ACO2, CLB5, MON1, FAA1, RPS5, SDH6, YCS4, EXG1, JJJ2, SBA1, SRF1, MDJ1, PPT1, DUR3, RBA50, HOM6, RPS8A, RPS31, ISD11, LYS2, GLT1, TY4A-H,
FET3, UTP6, TY1B-MR1, CHO2, MRPL10, UGO1, ADA2, SND1, STE20, UTP20, RNR2, LDB16, SSF2, TY1A-GR3, GIC2, YVC1, YSY6, MLP1, LYS20, ERG3, TY1A-OR, MUD1, HAA1, AIM29, RHB1,
GCD6, VPS73
